male genitalia morphogenesis (GO:0048808)
Caenorhabditis elegans, WormEnrichr library Coexpression Predicted GO Biological Process 2018

Set type: genes predicted for the term from their co-expression with genes already linked to it

Genes (200):
aat-3, ace-2, acn-1, acy-3, aex-3, afd-1, ajm-1, alg-1, apa-2, apl-1, atgp-1, B0198.3, bicd-1, blmp-1, bug-1, C14B9.2, cam-1, camt-1, cbp-1, cdh-3, cdh-4, cfi-1, chd-3, che-3, clec-78,
col-76, col-99, crb-1, cst-2, daf-8, ddr-1, deb-1, dep-1, dgk-1, dlg-1, dlk-1, dpy-23, dre-1, dys-1, eat-17, ebax-1, eef-1A.2, egl-10, egl-15, egl-19, egl-2, egl-30, egl-44, egl-8, elks-1,
emb-9, epg-5, epi-1, eps-8, etr-1, exc-5, exc-7, F43B10.1, F54D1.6, fmi-1, frm-2, frm-3, gap-2, gbb-1, gbf-1, gck-4, gid-2, gldi-7, gon-1, gpb-1, grdn-1, grh-1, hda-4, hecd-1, hgap-2,
hif-1, hlb-1, hmr-1, hsp-3, jac-1, jmjd-3.1, jph-1, kcc-2, klc-2, kpc-1, lad-2, lam-1, lam-2, ldb-1, let-2, let-268, let-4, let-526, let-805, lgl-1, lin-14, lin-17, lin-2, lin-59, lrch-1,
lrk-1, lrp-1, lrp-2, madd-2, magi-1, mca-3, mig-10, mig-15, mig-6, mlk-1, mrck-1, mrp-1, myrf-2, nab-1, nep-2, nid-1, nkb-1, nlg-1, pac-1, par-1, pat-12, pat-2, pat-3, pat-4, pezo-1,
plc-1, plx-1, plx-2, pry-1, ptp-3, ptrn-1, pxn-2, R09E10.5, rbc-1, rgl-1, rig-6, rpm-1, rrc-1, sax-3, sax-7, sca-1, sdc-3, sec-16A.2, sel-2, set-16, shn-1, slo-1, sma-1, sma-9, snf-1,
soc-2, spc-1, src-1, ssl-1, sup-37, syd-1, syd-2, syg-1, syg-2, T04B8.5, tax-6, tbc-11, ten-1, tln-1, toca-1, tol-1, tpa-1, tsp-14, ttx-1, tub-2, uggt-1, uig-1, unc-112, unc-116, unc-13,
unc-16, unc-2, unc-33, unc-36, unc-44, unc-5, unc-51, unc-52, unc-53, unc-68, unc-70, unc-73, unc-82, unc-83, uso-1, vab-1, vab-10, vab-19, vps-50, Y67D8C.9, zag-1, ZC190.4, zfh-2, zfp-1, zoo-1
